RMTs methylate histone arginines
Rattus norvegicus, Reactome, Enrichment Map gene sets

Identifier: R-RNO-3214858.1
Note: members projected from human orthologs

Genes (36):
- Prmt1 (protein arginine methyltransferase 1)
- Smarca4 (SWI/SNF related BAF chromatin remodeling complex subunit ATPase 4)
- H2ac18 (H2A clustered histone 18)
- Cdk4 (cyclin-dependent kinase 4)
- Actl6a (actin-like 6A)
- Smarcd2 (SWI/SNF related BAF chromatin remodeling complex subunit D2)
- Arid1a (AT-rich interaction domain 1A)
- Smarcd1 (SWI/SNF related BAF chromatin remodeling complex subunit D1)
- Smarcb1 (SWI/SNF related BAF chromatin remodeling complex subunit B1)
- Smarcc2 (SWI/SNF related BAF chromatin remodeling complex subunit C2)
- Prmt5 (protein arginine methyltransferase 5)
- AABR07029195.1
- H2ac4 (H2A clustered histone 4)
- Wdr5 (WD repeat domain 5)
- Rbbp7 (RB binding protein 7, chromatin remodeling factor)
- Coprs (coordinator of PRMT5 and differentiation stimulator)
- Smarca2 (SWI/SNF related BAF chromatin remodeling complex subunit ATPase 2)
- Smarce1 (SWI/SNF related BAF chromatin remodeling complex subunit E1)
- Carm1 (coactivator-associated arginine methyltransferase 1)
- Dnmt3a (DNA methyltransferase 3 alpha)
- Prmt3 (protein arginine methyltransferase 3)
- Rps2 (ribosomal protein S2)
- H3c15 (H3 clustered histone 15)
- Actl6b (actin-like 6B)
- Smarcd3 (SWI/SNF related BAF chromatin remodeling complex subunit D3)
- H2aj (H2A.J histone)
- H4c1 (H4 clustered histone 1)
- Prmt7 (protein arginine methyltransferase 7)
- H2ac25 (H2A clustered histone 25)
- Pbrm1 (polybromo 1)
- Smarcc1 (SWI/SNF related BAF chromatin remodeling complex subunit C1)
- H2ac10 (H2A clustered histone 10)
- Ccnd1 (cyclin D1)
- Wdr77 (WD repeat domain 77)
- Arid1b (AT-rich interaction domain 1B)
- ENSRNOG00000062927
